# C-MYC pathway

Organism: Mus musculus
Source: NCI-Nature Pathway Interaction Database, Enrichment Map gene sets
Note: members projected from human orthologs

Genes (24):
Kat2a, Ruvbl2, Pin1, Supt3, Pak2, Supt7l, Fbxw7, Taf12, Hbp1, Myc, Max, Axin1, Zbtb17, Ruvbl1, Taf9, Kat5, Ppp2r5a, Actl6a, Trrap, Ppp2ca, Gsk3b, Skp2, Cdkn2a, Pml
